Organism: Homo sapiens
Source: Enrichr library Rare Diseases AutoRIF ARCHS4 Predictions
Set type: genes associated with a disease
Resource: https://amp.pharm.mssm.edu/geneshot/

Genes (200):
ABCD1, ABR, ACAP3, ACP2, ACSL1, ACSM5, ADORA2A, AGAP3, AGPAT3, ALDH4A1, AMPD3, ANAPC2, APOA5, ARAP1, ARHGAP31, ARHGEF10L, ARHGEF11, ARHGEF2, ARL8A, ATP6V0C, ATRN, ATXN7L3, BCL3, C1QA, C1QC,
C2, C4A, C6, C8A, C8B, C9, CAMKK2, CAMTA2, CCRL2, CD163, CD68, CEBPB, CHMP4B, CIC, CLASRP, CLCN7, CLPTM1, CMTR1, CREG1, CSF1R, CTSB, CTSD, CTSZ, CYP27A1, DENND5A,
DGKZ, DHX58, DNAJB2, DNAJC5, DOT1L, DPP7, EHD1, ELL, EMILIN2, EPB41L3, EPHX1, EPOP, F9, FBRS, FCGRT, FGA, FGB, FGL1, FLVCR2, FURIN, GAA, GAK, GAS7, GLUD1, GPR84,
GRAMD1A, GRINA, GRN, HCK, ICAM1, IER3, IL1B, IL1RN, INSIG1, IQSEC1, IRAK2, ITIH1, ITIH4, ITPK1, KCNAB2, LAMP1, LILRB2, LILRB4, MAFG, MAN2B1, MAPK8IP3, MAPKAPK2, MAT1A, MBL2, MGAT1,
MINK1, MMP19, MMP9, MOGS, MST1, MTND4P20, MYO9B, NAPA, NCS1, NEURL4, NFKB1, NFKB2, NINJ1, NUCB1, OGFR, OSCAR, PAH, PC, PDXK, PFKFB3, PI4KA, PIK3R5, PILRA, PIM3, PIP5K1C,
PLAUR, PLD3, PLEKHM2, PLEKHO2, PLG, PNPLA6, POR, PPP1R12C, PPP1R9B, PPP3R1, PPP6R2, PSAP, RAB35, RAB5C, RAB7B, RALGDS, RAPGEF1, RELB, REXO1, RNF19B, RP5-966M1.6, RXRA, SBF1, SBNO2, SCAF1,
SDF4, SEMA6B, SIGLEC1, SIGLEC9, SIRPA, SLAMF7, SLC15A3, SLC2A6, SLC43A2, SLC66A2, SLCO2B1, SOCS3, SOD2, SPHK1, SPSB1, SQOR, SRC, STAB1, STK40, SUPT6H, TAOK2, TBC1D2B, TFE3, TICAM1, TLR2,
TMBIM1, TMEM127, TMEM259, TMEM63B, TNFAIP2, TNFRSF1B, TNIP1, TOLLIP, TOM1, TPCN1, TRAF1, TRIM25, TYMP, UNC93B1, UPF1, USF2, USP12, VAC14, WBP2, WDR81, WDTC1, ZC3H12A, ZFYVE28, ZNF710, ZSWIM8

Set: Grant syndrome
